RNA28S5 (Homo sapiens): relations recorded in curated interaction databases

RNA28S5 interacts with HDGF (BioGRID) [PMID 21907836]; HNRNPK (BioGRID) [PMID 22457825]; RAE1 (BioGRID) [PMID 15851029]; SNORA1 (IntAct) [PMID 27184079]; SNORA21 (IntAct) [PMID 27184079]; SNORA22 (IntAct) [PMID 27184079]; SNORA3B (IntAct) [PMID 27184079]; SNORA40 (IntAct) [PMID 27184079]; SNORA51 (IntAct) [PMID 27184079]; SNORA58 (IntAct) [PMID 27184079]; SNORA63 (IntAct) [PMID 27184079]; SNORA64 (IntAct) [PMID 27184079]; SNORA73A (IntAct) [PMID 27184079]; SNORA73B (IntAct) [PMID 27184079]; SNORD104 (IntAct) [PMID 27184079]; SNORD111B (IntAct) [PMID 27184079]; SNORD12B (IntAct) [PMID 27184079]; SNORD13 (IntAct) [PMID 27184079]; SNORD14B (IntAct) [PMID 27184079]; SNORD15A (IntAct) [PMID 27184079]; SNORD17 (IntAct) [PMID 27184079]; SNORD1C (IntAct) [PMID 27184079]; SNORD24 (IntAct) [PMID 27184079]; SNORD26 (IntAct) [PMID 27184079]; SNORD31 (IntAct) [PMID 27184079].
RNA28S5 interacts with SNORD32A (IntAct) [PMID 27184079]; SNORD34 (IntAct) [PMID 27184079]; SNORD35A (IntAct) [PMID 27184079]; SNORD37 (IntAct) [PMID 27184079]; SNORD3A (IntAct) [PMID 27184079]; SNORD49A (IntAct) [PMID 27184079]; SNORD50A (IntAct) [PMID 27184079]; SNORD55 (IntAct) [PMID 27184079]; SNORD60 (IntAct) [PMID 27184079]; SNORD68 (IntAct) [PMID 27184079]; SNORD74 (IntAct) [PMID 27184079]; SNORD76 (IntAct) [PMID 27184079]; SNORD80 (IntAct) [PMID 27184079]; SNORD81 (IntAct) [PMID 27184079]; SNORD83B (IntAct) [PMID 27184079]; SNORD87 (IntAct) [PMID 27184079]; SNORD91A (IntAct) [PMID 27184079]; SNORD91B (IntAct) [PMID 27184079]; SNORD99 (IntAct) [PMID 27184079]; TERC (IntAct) [PMID 27184079].
RNA28S5 is in a complex with RNA5-8S5 (IntAct) [PMID 14681455, 25901680, 26684695, 30075139, 34081545, 36517592]; RNA5S17 (IntAct) [PMID 14681455, 25901680, 26684695, 30075139, 34081545, 36517592]; RPL10 (IntAct) [PMID 14681455, 25901680, 26684695, 30075139, 34081545, 36517592]; RPL10A (IntAct) [PMID 14681455, 25901680, 26684695, 30075139, 34081545, 36517592]; RPL10L (IntAct) [PMID 14681455, 25901680, 30075139]; RPL11 (IntAct) [PMID 14681455, 25901680, 26684695, 30075139, 34081545, 36517592]; RPL12 (IntAct) [PMID 14681455, 25901680, 26684695, 30075139, 34081545, 36517592]; RPL13 (IntAct) [PMID 14681455, 25901680, 26684695, 30075139, 34081545, 36517592]; RPL13A (IntAct) [PMID 14681455, 25901680, 26684695, 30075139, 34081545, 36517592]; RPL14 (IntAct) [PMID 14681455, 25901680, 26684695, 30075139, 34081545, 36517592]; RPL15 (IntAct) [PMID 14681455, 25901680, 26684695, 30075139, 34081545, 36517592]; RPL17 (IntAct) [PMID 14681455, 25901680, 26684695, 30075139, 34081545, 36517592]; RPL18 (IntAct) [PMID 14681455, 25901680, 26684695, 30075139, 34081545, 36517592]; RPL18A (IntAct) [PMID 14681455, 25901680, 26684695, 30075139, 34081545, 36517592]; RPL19 (IntAct) [PMID 14681455, 25901680, 26684695, 30075139, 34081545, 36517592]; RPL21 (IntAct) [PMID 14681455, 25901680, 26684695, 30075139, 34081545, 36517592]; RPL23 (IntAct) [PMID 14681455, 25901680, 26684695, 30075139, 34081545, 36517592]; RPL23A (IntAct) [PMID 14681455, 25901680, 26684695, 30075139, 34081545, 36517592]; RPL24 (IntAct) [PMID 14681455, 25901680, 26684695, 30075139, 34081545, 36517592]; RPL27 (IntAct) [PMID 14681455, 25901680, 26684695, 30075139, 34081545, 36517592]; RPL27A (IntAct) [PMID 14681455, 25901680, 26684695, 30075139, 34081545, 36517592]; RPL28 (IntAct) [PMID 14681455, 25901680, 26684695, 30075139, 34081545, 36517592]; RPL29 (IntAct) [PMID 14681455, 25901680, 26684695, 30075139, 34081545, 36517592]; RPL3 (IntAct) [PMID 14681455, 25901680, 30075139]; RPL30 (IntAct) [PMID 14681455, 25901680, 26684695, 30075139, 34081545, 36517592].
RNA28S5 is in a complex with RPL31 (IntAct) [PMID 14681455, 25901680, 26684695, 30075139, 34081545, 36517592]; RPL32 (IntAct) [PMID 14681455, 25901680, 26684695, 30075139, 34081545, 36517592]; RPL34 (IntAct) [PMID 14681455, 25901680, 26684695, 30075139, 34081545, 36517592]; RPL35 (IntAct) [PMID 14681455, 25901680, 26684695, 30075139, 34081545, 36517592]; RPL35A (IntAct) [PMID 14681455, 25901680, 26684695, 30075139, 34081545, 36517592]; RPL36 (IntAct) [PMID 14681455, 25901680, 26684695, 30075139, 34081545, 36517592]; RPL36A (IntAct) [PMID 14681455, 25901680, 26684695, 30075139, 34081545, 36517592]; RPL37 (IntAct) [PMID 14681455, 25901680, 26684695, 30075139, 34081545, 36517592]; RPL37A (IntAct) [PMID 14681455, 25901680, 26684695, 30075139, 34081545, 36517592]; RPL38 (IntAct) [PMID 14681455, 25901680, 26684695, 30075139, 34081545, 36517592]; RPL39 (IntAct) [PMID 14681455, 25901680, 26684695, 30075139, 34081545, 36517592]; RPL39L (IntAct) [PMID 14681455, 25901680, 30075139]; RPL3L (IntAct) [PMID 14681455, 25901680, 26684695, 30075139, 34081545, 36517592]; RPL4 (IntAct) [PMID 14681455, 25901680, 26684695, 30075139, 34081545, 36517592]; RPL41 (IntAct) [PMID 14681455, 25901680, 26684695, 30075139, 34081545, 36517592]; RPL5 (IntAct) [PMID 14681455, 25901680, 26684695, 30075139, 34081545, 36517592]; RPL6 (IntAct) [PMID 14681455, 25901680, 26684695, 30075139, 34081545, 36517592]; RPL7 (IntAct) [PMID 14681455, 25901680, 26684695, 30075139, 34081545, 36517592]; RPL7A (IntAct) [PMID 14681455, 25901680, 26684695, 30075139, 34081545, 36517592]; RPL8 (IntAct) [PMID 14681455, 25901680, 26684695, 30075139, 34081545, 36517592]; RPL9 (IntAct) [PMID 14681455, 25901680, 26684695, 30075139, 34081545, 36517592]; RPL9P7 (IntAct) [PMID 14681455, 25901680, 26684695, 30075139, 34081545, 36517592]; RPL9P8 (IntAct) [PMID 14681455, 25901680, 26684695, 30075139, 34081545, 36517592]; RPLP0 (IntAct) [PMID 14681455, 25901680, 26684695, 30075139, 34081545, 36517592]; RPLP1 (IntAct) [PMID 14681455, 25901680, 26684695, 30075139, 34081545, 36517592].
RNA28S5 is in a complex with RPLP2 (IntAct) [PMID 14681455, 25901680, 26684695, 30075139, 34081545, 36517592]; UBA52 (IntAct) [PMID 14681455, 25901680, 26684695, 30075139, 34081545, 36517592].